Organism: Gallus gallus
Source: Gene Ontology annotations
Aspect: biological process
Evidence codes: IBA biological aspect of ancestor; IEA electronic annotation

Genes annotated directly (2):
- A0A8V0WZV8: involved in, IEA
- LYPLA2 (lysophospholipase 2): involved in, IBA; IEA

GO term: prostaglandin catabolic process
The chemical reactions and pathways resulting in the breakdown of prostaglandin.
Identifier: GO:1905344
Synonyms: prostaglandin breakdown; prostaglandin catabolism; prostaglandin degradation
Parent terms: is a prostanoid catabolic process
